# Increased urinary N-acetylglucosamine-rich oligosaccharide level

Organism: Homo sapiens
Source: Human Phenotype Ontology gene annotations

Presence of N-acetylglucosamine-rich oligosaccharides in the urine.

Genes with this phenotype in their diseases (1):
- HEXB (hexosaminidase subunit beta): Sandhoff disease (OMIM:268800)

Identifier: HP:6000122
Parent terms: is a Oligosacchariduria
